# L-selenocysteine biosynthetic process

Organism: Gallus gallus
Source: Gene Ontology annotations
Aspect: biological process
Evidence codes: IBA biological aspect of ancestor; IEA electronic annotation

The chemical reactions and pathways resulting in the formation of L-selenocysteine, an essential component of glutathione peroxidase and some other proteins.

Genes annotated directly (2):
- SEPHS3 (selenophosphate synthetase 3): involved in, IBA; IEA
- SEPHS1 (selenophosphate synthetase 1): involved in, IBA; IEA

Identifier: GO:0016260
Synonyms: selenocysteine anabolism; selenocysteine biosynthesis; selenocysteine formation; selenocysteine synthesis
Parent terms: is a amino acid biosynthetic process; is a modified amino acid biosynthetic process; is a proteinogenic amino acid biosynthetic process
